AJUBA (Homo sapiens): relations recorded in MSigDB transcription factor motif sets

AJUBA has its expression controlled by AHR; ATF3; CRX; GATA1; GATA3; HNF4A; LEF1; LMO2; MAX; MYC; PAX4; POU2F1; SMAD1; SMAD3; SP1; STAT1; STAT5B; TCF3; TEAD1; VDR; ZBTB14; ZEB1.